Relations of Homo sapiens ZNF74 in curated interaction databases, through Pathway Commons

ZNF74 interacts with ARHGAP24 (BioGRID) [PMID 36168627]; DVL1 (BioGRID) [PMID 33961781]; FBLN5 (BioGRID) [PMID 33961781]; FBXO11 (BioGRID) [PMID 33961781]; GAPDHS (BioGRID) [PMID 33961781]; HSP90AA1 (BioGRID) [PMID 22939624]; HSP90AB1 (IntAct) [PMID 22939624]; IKZF4 (BioGRID) [PMID 33961781]; IPO8 (BioGRID) [PMID 33961781]; JAG2 (BioGRID) [PMID 33961781]; KIF7 (BioGRID) [PMID 33961781]; LRP4 (BioGRID) [PMID 33961781]; LTBP2 (BioGRID) [PMID 33961781]; LTBP4 (BioGRID) [PMID 33961781]; LZTS2 (BioGRID) [PMID 33961781]; NOTCH1 (BioGRID) [PMID 33961781]; NOTCH3 (BioGRID) [PMID 33961781]; P3H2 (BioGRID) [PMID 33961781]; POLR2A (BioGRID/HPRD) [PMID 9346935]; PTPRK (BioGRID) [PMID 33961781]; RBAK (BioGRID) [PMID 33961781]; RNF187 (BioGRID) [PMID 33961781]; SAV1 (BioGRID) [PMID 33961781]; SNX18 (BioGRID) [PMID 33961781]; SORL1 (BioGRID) [PMID 33961781].
ZNF74 interacts with TCEAL5 (BioGRID) [PMID 33961781]; TNNC2 (BioGRID) [PMID 33961781]; TRIM27 (BioGRID) [PMID 33961781]; TRIM28 (BioGRID/HPRD) [PMID 12684500, 17298944, 35271311]; TRIM37 (BioGRID) [PMID 33961781]; TRIM41 (BioGRID) [PMID 33961781]; VCP (BioGRID) [PMID 29599191]; VWCE (IntAct/BioGRID) [PMID 28514442, 33961781]; ZNF460 (BioGRID) [PMID 33961781].